# IRE1-RACK1-PP2A complex

Organism: Sus scrofa
Source: Gene Ontology annotations
Aspect: cellular component
Evidence codes: IEA electronic annotation

A protein complex consisting of IRE1 (Inositol-requiring enzyme-1), RACK1 (Receptor of activated protein kinase C 1, GNB2L1) and PP2A (protein phosphatase 2A). RACK1 acts as an adaptor to bridge an interaction between IRE1 and PP2A.

Genes annotated directly (2):
- ERN1 (endoplasmic reticulum to nucleus signaling 1): part of, IEA
- RACK1 (receptor for activated C kinase 1): part of, IEA

Identifier: GO:1990630
Parent terms: is a protein-containing complex
